# Growth Factor Signaling in Neuroblastoma

Organism: Homo sapiens
Source: Enrichr library Elsevier Pathway Collection
Set type: genes taking part in a curated pathway
Resource: http://www.transgene.ru/disease-pathways/

Genes (47):
AKT1, BAD, BCL2, BDNF, BIRC5, EGF, EGFR, GAB1, GRB2, GSK3B, IGF1, IGF1R, IGF2, IRS1, IRS2, KDR, MAP2K1, MAP2K2, MAP2K3, MAP2K4, MAP2K6, MAP2K7, MAP3K1, MAP3K14, MAP3K5,
MAPK1, MAPK14, MAPK3, MAPK8, MYCN, NFKBIA, NGF, NGFR, NTF3, NTF4, NTRK1, NTRK2, NTRK3, PDPK1, RAF1, SHC1, SOS1, SRC, TRADD, TRAF2, TRAF6, VEGFA
